# MP_INCREASED_ERYTHROCYTE_OSMOTIC_FRAGILITY

Organism: Mus musculus
Source: MSigDB 2026.2.Mm, Mammalian Phenotype Ontology

increased propensity of erythrocytes to hemolyze when exposed to increasingly hypotonic saline solutions; seen in hereditary spherocytosis, some forms of hemolytic anemia, and hypernatremia

Members (18):
Abcg5, Add2, Ampd3, Ank1, Bnip3l, Cd24a, Cd59a, Dmtn, Eif2ak1, Kcnn4, Klf1, Nckap1l, Pfkm, Pklr, Slc4a1, Spta1, Sptb, Vps13a

Exact source: MP:0031085
